Organism: Homo sapiens
Source: miEAA, GO Annotations indirect mature

microRNAs (87):
- hsa-let-7b-5p
- hsa-let-7c-5p
- hsa-let-7e-5p
- hsa-miR-1252-3p
- hsa-miR-126-3p
- hsa-miR-1260b
- hsa-miR-1277-5p
- hsa-miR-130b-5p
- hsa-miR-135b-5p
- hsa-miR-183-5p
- hsa-miR-186-3p
- hsa-miR-1909-3p
- hsa-miR-190a-3p
- hsa-miR-202-3p
- hsa-miR-21-5p
- hsa-miR-214-3p
- hsa-miR-221-3p
- hsa-miR-223-3p
- hsa-miR-23a-3p
- hsa-miR-26a-5p
- hsa-miR-26b-5p
- hsa-miR-29b-3p
- hsa-miR-29c-3p
- hsa-miR-3120-3p
- hsa-miR-3124-3p
- hsa-miR-328-3p
- hsa-miR-330-3p
- hsa-miR-335-5p
- hsa-miR-339-5p
- hsa-miR-3612
- hsa-miR-3646
- hsa-miR-410-3p
- hsa-miR-4443
- hsa-miR-4651
- hsa-miR-4668-5p
- hsa-miR-4676-5p
- hsa-miR-4693-3p
- hsa-miR-4712-3p
- hsa-miR-4753-3p
- hsa-miR-4768-5p
- hsa-miR-495-3p
- hsa-miR-499a-3p
- hsa-miR-5011-5p
- hsa-miR-505-3p
- hsa-miR-5092
- hsa-miR-514a-3p
- hsa-miR-514b-3p
- hsa-miR-520a-5p
- hsa-miR-541-3p
- hsa-miR-548ae-3p
- hsa-miR-548ah-3p
- hsa-miR-548aj-3p
- hsa-miR-548am-3p
- hsa-miR-548aq-3p
- hsa-miR-548b-3p
- hsa-miR-548j-3p
- hsa-miR-548p
- hsa-miR-548x-3p
- hsa-miR-5571-5p
- hsa-miR-5688
- hsa-miR-575
- hsa-miR-580-5p
- hsa-miR-608
- hsa-miR-6132
- hsa-miR-628-3p
- hsa-miR-650
- hsa-miR-654-5p
- hsa-miR-664b-5p
- hsa-miR-6722-3p
- hsa-miR-6756-5p
- hsa-miR-6766-5p
- hsa-miR-6782-5p
- hsa-miR-6833-3p
- hsa-miR-6836-5p
- hsa-miR-6844
- hsa-miR-6858-3p
- hsa-miR-6873-3p
- hsa-miR-6873-5p
- hsa-miR-7-5p
- hsa-miR-7158-5p
- hsa-miR-7844-5p
- hsa-miR-8064
- hsa-miR-8485
- hsa-miR-885-3p
- hsa-miR-92a-3p
- hsa-miR-940
- hsa-miR-95-5p

microRNA set: neural crest cell differentiation (GO:0014033)
